# Regulation of DNA-templated Transcription Initiation (GO:2000142)

Organism: Homo sapiens
Source: Enrichr library GO Biological Process 2026
Set type: genes annotated to a Gene Ontology biological process
Resource: http://www.geneontology.org/

Genes (13):
- FOXO1 (forkhead box O1)
- SETX (senataxin)
- MITF (melanocyte inducing transcription factor)
- FOSL1 (FOS like 1, AP-1 transcription factor subunit)
- CDK4 (cyclin dependent kinase 4)
- JUN (Jun proto-oncogene, AP-1 transcription factor subunit)
- CEBPA (CCAAT enhancer binding protein alpha)
- RPS3 (ribosomal protein S3)
- PPM1D (protein phosphatase, Mg2+/Mn2+ dependent 1D)
- BCLAF1 (BCL2 associated transcription factor 1)
- THRA (thyroid hormone receptor alpha)
- TWIST1 (twist family bHLH transcription factor 1)
- NME2 (NME/NM23 nucleoside diphosphate kinase 2)
